# sweet taste receptor complex

Organism: Macaca mulatta
Source: Gene Ontology annotations
Aspect: cellular component
Evidence codes: IBA biological aspect of ancestor; IEA electronic annotation

A protein complex which is capable of sweet taste receptor activity.

Genes annotated directly (2):
- TAS1R2 (taste 1 receptor member 2): part of, IBA; IEA
- TAS1R3 (taste 1 receptor member 3): part of, IEA

Identifier: GO:1903767
Parent terms: is a taste receptor complex
